Organism: Rattus norvegicus
Source: Reactome, Enrichment Map gene sets
Note: members projected from human orthologs

Genes (3):
Slc15a4 Slc15a1 Slc15a3

Pathway: Proton oligopeptide cotransporters
Identifier: 10185549
